Organism: Homo sapiens
Source: GenCC gene-disease validity submissions

Genes (1):
- AP1G1 (adaptor related protein complex 1 subunit gamma 1): strong (autosomal dominant, Labcorp Genetics (formerly Invitae)) PMID:34102099; strong (autosomal dominant, G2P) PMID:34102099

Disease: Usmani-Riazuddin syndrome, autosomal dominant
Identifier: MONDO:0859174
